Organism: Canis lupus familiaris
Source: Gene Ontology annotations
Aspect: molecular function
Evidence codes: IBA biological aspect of ancestor; IEA electronic annotation

Genes annotated directly (1):
- CDKAL1 (CDK5 regulatory subunit associated protein 1 like 1): enables, IEA; IBA

GO term: tRNA (N(6)-L-threonylcarbamoyladenosine(37)-C(2))-methylthiotransferase activity
Catalysis of the reaction: N(6)-L-threonylcarbamoyladenosine(37) in tRNA + [sulfur carrier]-SH + AH2 + 2 S-adenosyl-L-methionine = 2-methylsulfanyl-N(6)-L-threonylcarbamoyladenosine(37) in tRNA + [sulfur carrier]-H + 5'-deoxyadenosine + L-methionine + A + S-adenosyl-L-homocysteine + 2 H+.
Identifier: GO:0035598
Synonyms: N6-threonylcarbomyladenosine methylthiotransferase activity; t6A methylthiotransferase activity
Parent terms: is a methylthiotransferase activity; is a catalytic activity, acting on a tRNA
